Organism: Caenorhabditis elegans
Source: WormEnrichr library GO Molecular Function 2018
Set type: genes annotated to a Gene Ontology molecular function

Genes (15):
- alg-1 (Protein argonaute-1)
- alg-2 (Protein argonaute-1)
- C46G7.1 (Ribonuclease kappa)
- cps-6 (Endonuclease G, mitochondrial)
- cpsf-3 (Cleavage and polyadenylation specificity factor subunit 3)
- endu-1 (Endoribonuclease endu-1)
- endu-2 (EndoU domain-containing protein)
- F49C12.12 (DUF1648 domain-containing protein;Ribonuclease kappa)
- ire-1 (Serine/threonine-protein kinase;non-specific serine/threonine protein kinase)
- nobh-1 (RNA-binding protein NOB1)
- rde-1 (Piwi domain-containing protein)
- rde-8 (RNase NYN domain-containing protein)
- rnst-2 (Ribonuclease T2 protein rnst-2)
- Y53F4B.39 (Beta-lactamase-like protein 2 homolog)
- ZK1127.5 (putative RNA 3'-terminal phosphate cyclase-like protein)

Set: endoribonuclease activity (GO:0004521)
